TCFL5 (transcription factor like 5)
Homo sapiens, ChEA3 tissue library, lymphatic

Content: genes co-expressed with the factor in samples of this tissue

Co-expressed genes (300):
FUBP3, TDRD7, IPO5, MACO1, TM9SF3, RRP36, FXR2, DEAF1, UBE3C, LIX1L, METTL9, CTNNAL1, EVC2, COPS2, INTS8, PACSIN3, SIRAL1, YBX3, TGFBR2, DDX21, PTPRA, LXN, ZSCAN20, FABP4, CDK8,
DBN1, CAST, FGF16, TMEM54, NKAPD1, HS3ST2, DOCK4, ZFP37, PGAM5, PUS7, SPATA18, EPHA2, GTF3C3, C6orf141, SHB, UBE2M, TDRD10, MAP7D1, ZNF653, PFN4, B3GALNT2, IFT54, AC008074.1, EXT2, RXFP1,
DHX40, PLCG1, C8orf58, TNFRSF6B, SPA17, RAB22A, MAP3K3, KIF3C, DYNC1I1, USP25, VAT1, MRPL17, ZNF833P, CTU1, PRMT1, ZFPM2, ADAM15, LARS1, FKBP7, RANGAP1, ZFYVE21, LAYN, SYN1, B4GALT2, RPS16,
SEC23A, SKIC3, AC007192.4, MSANTD3-TMEFF1, TRIP6, MTA2, RP11-343C2.11, LA16C-60H5.7, RP11-146E13.5, ARMCX1, S100A6, GET3, SLC12A2, GTF2H3, HFM1, C22orf23, EBF3, TH, PPP1R3F, SLC35D2, RALBP1, MYOF, EIF2D, LRRC24, NAP1L1,
RP11-730G20.2, MYL2, STRN3, ATRIP, RP5-874C20.8, CFAP46, ANKS6, FANCE, MMP17, SLC4A1AP, MAP4K4, UBFD1, ZFP1, RPGR, PAM, RP11-497J7.2, RASGEF1C, FBH1, CCDC117, YRDC, P3H4, DEFB124, ZFP30, PROSER2, TRAV16,
EPO, AC002985.3, ASIP, INMT-MINDY4, FJX1, CD81, AMPD1, MBD2, MEX3D, HOXD8, MKX, NAE1, DYRK4, RP11-296A16.1, GLYATL2, PABPN1L, ECSCR, ZNF777, RP11-578F21.6, MFGE8, POLR3D, CD9, CRELD2, SLN, KTN1,
NOS2, FRMPD4, CLCN4, SLC71A2, PGC, CANX, RAB2A, MMP14, CSDE1, CTHRC1, SHROOM4, TDRD3, RPL28, P3H3, JAM3, EVI5L, PTK2, IGHV5-51, IPMK, CHD4, AGPS, GFAP, MPP2, ZNF277, CTTN,
SDCBP, HNRNPUL2-BSCL2, CTNNA1, BMAL2, IRX6, CEP164, C1QBP, XPNPEP2, CNOT6, RANBP9, TRAV8-2, ZNF18, ZNF555, AIRIM, RAI14, TCEAL9, CCDC47, GID4, DDX24, ADAMTSL1, KDM1B, ITGA10, SPMIP6, ECPAS, ZDHHC9,
CLTB, SEC24D, CRIP2, APLP2, DNAAF11, MCMBP, ATAD3A, ASB9, IFT81, ARPC4-TTLL3, ACLY, IGLV8-61, CTB-50L17.10, EFHB, RNF130, VASP, AIMP1, TSLIG2, TRAK2, BMP6, HYI, RRBP1, PRXL2A, CALCRL, EIF2AK4,
ZNF143, TMEM59, DNAAF9, EXTL2, CPNE2, KCTD8, ARPIN, ABCB7, TRIM63, PTS, ZNF607, NOX4, MID2, ZRANB3, PTPRO, ARHGEF10, PGF, YBX1P10, RNF19B, PKIG, PLEKHA1, PYCR1, CADPS2, EBNA1BP2, ZBTB47,
CNGB1, RPRD1A, ZSWIM4, PTPRN, C11orf52, CTD-2369P2.10, PLCB3, TRIM28, MFN2, NOM1, NEK11, ZDHHC7, KIF7, RABEP1, SMIM13, SEPTIN3, TMEM44, PAFAH1B2, FAM229B, PPP2R2A, MARCHF5, LRRC23, HCN2, GART, PMF1-BGLAP,
TMEM51, VCP, TUBB6, OSMR, PTTG1IP, MFSD12, GTF2A1, PAPSS2, N4BP3, NMB, AQP11, EPHB2, USP48, CAPRIN1, ASAP2, TNPO1, PDIA6, PDE8A, CTC-359D24.3, TMEM255A, MPZL1, CABYR, ZFP91-CNTF, BEX1, FLNB
